formaldehyde metabolic process
Arabidopsis thaliana, Gene Ontology annotations

The chemical reactions and pathways involving formaldehyde (methanal, H2C=O), a colorless liquid or gas with a pungent odor, commonly used as a fixative or an antibacterial agent.

Identifier: GO:0046292
Synonyms: formaldehyde metabolism; methanal metabolic process; methanal metabolism
Parent terms: is a aldehyde metabolic process; is a small molecule metabolic process
Child terms with annotated genes: formaldehyde catabolic process (10)
Aspect: biological process
Evidence codes: IDA direct assay

Genes annotated directly (1):
- HOT5 (GroES-like zinc-binding dehydrogenase family protein): acts upstream of or within, IDA PMID:8944774

Further genes annotated to more specific terms (9):
ADH1, AT5G24760, SFGH, AT1G32780, AT1G22430, AT4G22110, AT5G42250, AT1G22440, AT1G64710
